Set: ciclopirox
Species: Homo sapiens
Database: Harmonizome dataset CTD Gene-Chemical Interactions
Description: 1-Hydroxypyridin-2(1H)-one in which the hydrogens at positions 4 and 6 are substituted by methyl and cyclohexyl groups, repectively. A broad spectrum antigfungal agent, it also exhibits antibacterial activity against many Gram-positive and Gram-negative bacteria, and has anti-inflammatory properties. It is used a a topical treatment of fungal skin and nail infections. (Chemical Entities of Biological Interest Ontology, CHEBI_453011)
Link: http://ctdbase.org/detail.go?type=chem&acc=C011585
Set type: chemical
Association: gene-chemical associations by manual literature curation
Measurement: association by literature curation

Genes (10):
- BIRC5 (baculoviral IAP repeat containing 5)
- FLT4 (fms related receptor tyrosine kinase 4)
- HIF1A (hypoxia inducible factor 1 subunit alpha)
- HMOX1 (heme oxygenase 1)
- KCNH2 (potassium voltage-gated channel subfamily H member 2)
- MAPK1 (mitogen-activated protein kinase 1)
- MAPK3 (mitogen-activated protein kinase 3)
- MAPT (microtubule associated protein tau)
- NR3C1 (nuclear receptor subfamily 3 group C member 1)
- RRM2 (ribonucleotide reductase regulatory subunit M2)
